Organism: Homo sapiens
Source: Enrichr library lncHUB lncRNA Co-Expression
Set type: genes whose expression correlates most with the named gene across public RNA-seq samples
Resource: https://amp.pharm.mssm.edu/lnchub/

Genes (100):
- AGO3 (argonaute RISC catalytic component 3)
- ALMS1 (ALMS1 centrosome and basal body associated protein)
- ANKAR (ankyrin and armadillo repeat containing)
- ANKRD36 (ankyrin repeat domain 36)
- ANKRD36B (ankyrin repeat domain 36B)
- ANKRD61 (ankyrin repeat domain 61)
- ARID1B (AT-rich interaction domain 1B)
- ARID2 (AT-rich interaction domain 2)
- ARL13A (ARF like GTPase 13A)
- ARL17A (ARF like GTPase 17A)
- ARL17B (ARF like GTPase 17B)
- ASB14 (ankyrin repeat and SOCS box containing 14)
- ATAD2B (ATPase family AAA domain containing 2B)
- ATAD5 (ATPase family AAA domain containing 5)
- ATXN3 (ataxin 3)
- BAZ2B (bromodomain adjacent to zinc finger domain 2B)
- BDP1 (BDP1 general transcription factor IIIB subunit)
- BIRC6 (baculoviral IAP repeat containing 6)
- BTBD18 (BTB domain containing 18)
- C11orf65 (chromosome 11 open reading frame 65)
- C6orf163 (chromosome 6 open reading frame 163)
- CCDC200 (coiled-coil domain containing 200)
- CD160 (CD160 molecule)
- EBLN2 (endogenous Bornavirus like nucleoprotein 2)
- GCNT7 (glucosaminyl (N-acetyl) transferase family member 7)
- GPR52 (G protein-coupled receptor 52)
- HELB (DNA helicase B)
- HELZ (helicase with zinc finger)
- HMBOX1 (homeobox containing 1)
- INO80D (INO80 complex subunit D)
- KANSL1 (KAT8 regulatory NSL complex subunit 1)
- KMT2C (lysine methyltransferase 2C)
- LCOR (ligand dependent nuclear receptor corepressor)
- LRRC37A (leucine rich repeat containing 37A)
- LRRC37A2 (leucine rich repeat containing 37 member A2)
- MDM4 (MDM4 regulator of p53)
- MGA (MAX dimerization protein MGA)
- MYSM1 (Myb like, SWIRM and MPN domains 1)
- N4BP2L2 (NEDD4 binding protein 2 like 2)
- NBPF19 (NBPF member 19)
- NKTR (natural killer cell triggering receptor)
- NPIPB5 (nuclear pore complex interacting protein family member B5)
- NPIPB8 (nuclear pore complex interacting protein family member B8)
- NPIPB9 (nuclear pore complex interacting protein family member B9)
- NUTM2G (NUT family member 2G)
- OCLM
- PHIP (PHIP subunit of CUL4-Ring ligase complex)
- POU2F1 (POU class 2 homeobox 1)
- POU5F2 (POU domain class 5, transcription factor 2)
- PROX2 (prospero homeobox 2)
- PRSS48 (serine protease 48)
- RBM15 (RNA binding motif protein 15)
- RC3H1 (ring finger and CCCH-type domains 1)
- RPA4 (replication protein A4)
- RPAP2 (RNA polymerase II associated protein 2)
- RSKR (ribosomal protein S6 kinase related)
- SHPRH (SNF2 histone linker PHD RING helicase)
- SLC60A2 (solute carrier family 60 member 2)
- SMG1 (SMG1 nonsense mediated mRNA decay associated PI3K related kinase)
- SPATA31G1 (SPATA31 subfamily G member 1)
- SPDYE1 (speedy/RINGO cell cycle regulator family member E1)
- SPDYE16 (speedy/RINGO cell cycle regulator family member E16)
- SPDYE2 (speedy/RINGO cell cycle regulator family member E2)
- SPDYE21 (speedy/RINGO cell cycle regulator family member E21)
- SPDYE2B (speedy/RINGO cell cycle regulator family member E2B)
- SPDYE5 (speedy/RINGO cell cycle regulator family member E5)
- SPDYE6 (speedy/RINGO cell cycle regulator family member E6)
- SPDYE8 (speedy/RINGO cell cycle regulator family member E8)
- SPDYE9 (speedy/RINGO cell cycle regulator family member E9)
- SREK1 (splicing regulatory glutamic acid and lysine rich protein 1)
- TAS2R13 (taste 2 receptor member 13)
- TAS2R19 (taste 2 receptor member 19)
- TAS2R20 (taste 2 receptor member 20)
- TAS2R3 (taste 2 receptor member 3)
- TAS2R30 (taste 2 receptor member 30)
- TAS2R31 (taste 2 receptor member 31)
- TAS2R4 (taste 2 receptor member 4)
- TAS2R43 (taste 2 receptor member 43)
- TAS2R46 (taste 2 receptor member 46)
- TAS2R50 (taste 2 receptor member 50)
- TET2 (tet methylcytosine dioxygenase 2)
- TMPPE (transmembrane protein with metallophosphoesterase domain)
- TNRC6B (trinucleotide repeat containing adaptor 6B)
- TSSK4 (testis specific serine kinase 4)
- TYW5 (tRNA-yW synthesizing protein 5)
- UBN2 (ubinuclein 2)
- VPS13C (vacuolar protein sorting 13 homolog C)
- ZNF124 (zinc finger protein 124)
- ZNF207 (zinc finger protein 207)
- ZNF26 (zinc finger protein 26)
- ZNF417 (zinc finger protein 417)
- ZNF451 (zinc finger protein 451)
- ZNF460 (zinc finger protein 460)
- ZNF717 (zinc finger protein 717)
- ZNF782 (zinc finger protein 782)
- ZNF808 (zinc finger protein 808)
- ZNF81 (zinc finger protein 81)
- ZNF814 (zinc finger protein 814)
- ZNF852 (zinc finger protein 852)
- ZNF891 (zinc finger protein 891)

Gene list: KDM5C-IT1
